Organism: Homo sapiens
Source: Harmonizome dataset GO Biological Process Annotations 2015
Set type: biological process

Genes (5):
- PAM16 (presequence translocase associated motor 16)
- DNLZ (DNL-type zinc finger)
- TIMM44 (translocase of inner mitochondrial membrane 44)
- TOMM7 (translocase of outer mitochondrial membrane 7)
- TIMM21 (translocase of inner mitochondrial membrane 21)

Gene set: protein import into mitochondrial matrix
The import of proteins across the outer and inner mitochondrial membranes into the matrix. Unfolded proteins enter the mitochondrial matrix with a chaperone protein; the information required to target the precursor protein from the cytosol to the mitochondrial matrix is contained within its N-terminal matrix-targeting sequence. Translocation of precursors to the matrix occurs at the rare sites where the outer and inner membranes are close together. (Gene Ontology, GO_0030150)
Link: http://amigo.geneontology.org/amigo/term/GO:0030150
